microRNA set: prostate gland growth
Species: Mus musculus
Database: miEAA, miRPathDB GO Biological process mature

microRNAs (2):
- mmu-miR-503-5p
- mmu-miR-664-3p
